Organism: Mus musculus
Source: miEAA, GO Annotations indirect mature

microRNAs (1):
mmu-miR-124-3p

microRNA set: negative regulation of transcription from RNA polymerase II promoter by glucose (GO:0061987)
